Organism: Homo sapiens
Source: ChEA3 tissue library, prostate
Content: genes co-expressed with the factor in samples of this tissue

Co-expressed genes (300):
CREBBP, SRCAP, MLXIP, ZNF592, CLEC16A, PPP1R26P1, LMF1, RAB11FIP3, MGRN1, KMT2D, ARHGAP17, PHC1P1, SETD1B, ARNT2, MAP1A, SRRM2, TLE3, DTX1, AC141586.5, SLC18A3, RP11-295B17.6, ZNF609, KNOP1P2, PLET1, RP11-266L9.6,
LRRC74A, FKBP1AP2, EP400, MBD6, ASB9P1, PKD1P6, TSC2, PRKXP1, MAP3K12, AP000925.2, SNX29, RP11-793H13.12, HNRNPA1P45, ARF1P2, GAPDHP61, SRMP2, RPS20P31, IGSF9B, CORO7, HMGB3P4, RP11-589M4.4, RP11-340C20.3, KSR2, FAM186B, RP11-17E4.1,
CLK3, DSCAML1, TNRC6C, NCOR2, PTGDR, ZMIZ1, PRH2, SRCIN1, MADD, TPSG1, EVL, CARNS1, RP11-120K18.3, ERC1, RP11-408I18.9, ATN1, SIN3A, EME2, GALNS, GAB2, PKD1, KCNRG, WWP2, RP11-417N10.5, DDI1,
SCML2P2, ANO2, ZMYND19P1, RPL17P40, FAM193A, FBRS, RP11-274J7.3, PHB1P13, KMT2A, RP11-75L1.2, MATCAP1, CDHR5, DIP2C, HSP90AB4P, CYCSP38, MCF2L, SIK2, TECTA, RP1-261D10.1, AC009133.23, OR5BJ1P, CAP2P1, RP11-19J5.1, RPL7AP2, PACS2,
JMJD7-PLA2G4B, EP400P1, ENPP7P5, WNK1, RP11-330L19.2, CACNA1C, LRP1, HECTD4, SMARCC2, RP4-816N1.8, RP11-69H7.4, VPS53, RP11-436M15.1, HOMEZ, RP11-123C21.1, PHF21A, TYRO3P, RP11-295D4.7, CTD-2313J17.3, CCDC92, NANOGP7, CTNND1, ZNF500, BTG1P1, ZNF236,
NXPE2P1, RP11-86K22.1, RP11-71C5.2, KATNIP, PLA2G4B, YLPM1, RP11-647O20.1, DUSP8, RP11-64K10.1, RBMS2P1, PRB3, RPL27P12, GTF3C1, ARPC3P1, IKZF4, TEX22, RP11-956A19.1, GPRC5D, BCORL1, OTUD7A, RP1-196A12.1, KDM4E, RNF213, NANOGP4, IFT140,
GOLGA8Q, RP11-428I12.1, MYRFL, RP11-697N18.2, SERPINE3, PHF12, SUSD6, BCL9, MAN2A2, RANBP10, LRRC27, DNAAF8, CYCSP2, PPP1R10, RP11-5N19.3, MARF1, PTTG1P1, SAMD11P1, SEPTIN1, PKD1P1, RPL18P10, SIX6, SYNRG, KHNYN, AKAP13,
RNF113B, GOLGA3, RP11-172C16.5, RP11-407N8.4, RPL21P109, GPR84, CCDC154, UBL5P4, CLMN, DNAH10, RP11-155N3.4, RP11-1006G14.5, TSSK4, RP11-562A8.1, RPL13P4, SHANK2, MTND5P33, SDC3, PRB4, RPS20P33, SLIT1, RP11-616K22.1, FAM222B, RP11-1012A1.10, RGS17P1,
CCDC88C, POU5F1P3, RPL36P19, EP300, SRL, MAPT, NCKAP5L, RP11-680L20.1, HTR1DP1, NDUFB11P1, RP11-545M17.2, ZNF764, ZNF641, SVIL, RP11-47G11.2, NLRC3, UBE3B, ATP5MFP6, HIVEP3, BRF1, TBC1D10C, MARK3P1, CDC42BPB, NANOGP8, RP11-611O2.6,
XRRA1, RP11-452D12.1, TBC1D16, KIAA1217, MRPL57P8, C15orf62, MRTFB, SCGB1C1, POM121L13P, RPL7AP60, ATXN2, RP11-393I23.3, RP11-958N24.1, PCNX2, UBAP1L, RP11-123C21.3, MFAP1P1, TRAJ26, ARHGAP20, LRRC56, PIGQ, REC114, HMGN1P24, RP11-925D8.1, CRTC3,
RASEF, PRRC2C, ACIN1, MARK2, EIF4BP5, RPL10AP1, NEIL1, RP11-573M3.3, RBM23, RP11-708L7.7, KIRREL3, UBE2CP1, FHIP1B, TBC1D24, LAG3, NDUFB8P1, RP11-820K3.4, CRAMP1, C12orf71, LA16C-431H6.6, ESRRB, ARID5B, RPL32P26, PTPRS, RP11-8H2.1,
RP11-95J11.1, FOXJ2, CTA-331F8.1, RP11-114M5.1, ULK1, NFASC, WBP1LP7, RP11-567O18.1, MED13L, ETV6, RP11-173A8.2, SALL2, RP5-1187M17.10, MAN2C1, PLEKHM1P1, SUFU, SPEN, OR11H4, CIITA, SH3GL1P2, MMP21, PIANP, RP11-356I18.1, NANOGNBP2, SLC25A29

Transcription factor: ZFHX2 (zinc finger homeobox 2)
